GMEB2 (glucocorticoid modulatory element binding protein 2)
Homo sapiens, ChEA3 tissue library, upper GI

Content: genes co-expressed with the factor in samples of this tissue

Co-expressed genes (300):
POR, SOX7, FAM86GP, TRAFD1, CTD-2533K21.1, LAMTOR5P1, RP11-47G4.1, RP4-728D4.3, GAA, NTN5, RP3-522D1.2, SLC52A2, SLC71A1, SETD1B, CLCN7, GPR143, RP3-403A15.1, RPS7P15, SLC2A4RG, SOHLH2, RAB15, BAG6, RPL23AP55, RPL21P119, QSOX2,
F2RL1, RP11-29H23.5, CH17-248H7.3, BOP1, ATXN1L, SNRPCP13, NOP56P2, NSMF, PRNP, RANGAP1, NPM3, ST7, WDR55, MFN2, RPL21P133, SRC, MLF2, DDX42, PLEKHA8, NXPH4, TSSK6, EIF4G1, FAM53A, ITGB4, ZC3H11A,
OGFR, CDC25B, MED10, HAPLN3, ARGFX, RP11-262H14.5, RBM28, RP11-603B24.2, TSSK5P, EIF4H, MTSS2, LRFN4, LMNB1, UVSSA, COL17A1, VAX2, GJA3, ULBP3, HDGF, AQP11, TPM3, CCT5, LMNA, ABCB7, COL26A1,
SSTR5, CDK14, HOXD11, HMX1, EGFR, UGT1A3, HCFC1, SLC9A3P2, UBE3C, FASN, ATP1A1, MSN, YWHAG, RP11-989E6.13, GEMIN8P4, SCD, RP11-500M8.7, RADX, LIMS2, DLST, DKK1, NEK2P4, ARHGDIA, PRPS1P2, ALG1L6P,
WNT3A, MALT1, NRG1, PKM, CAPN1, TEX261, IRAK1, TEKTIP1, TIGD3, SUMF2, CCDC71, POM121, PAX7, TEX19, KCNJ5-AS1, FIBCD1, RP11-146E13.5, KDM1A, PADI3, FERMT1, LRRC8D, SLC3A2, IQCJ-SCHIP1, HOXD13, VAMP7,
TP53TG5, XRCC6P2, PPAN-P2RY11, ZNF962P, SLC25A5P5, PPP1R16A, RP11-274B21.4, AHCY, LGALS3BP, SRP9P1, TEDC1, HIRA, PMPCA, CORO1C, DUSP5P1, KRT9, AGRN, KRT74, ALX4, POTEF, CTD-2021A8.3, ARL2BP, AL021546.6, ANXA2P1, SGSH,
C1QL4, ITGA6, DIAPH1, PTBP1, UBE2O, CYP26C1, GPC1, TENT2, DDR1, PLEC, EMX1, RP5-961K14.1, G6PD, CCT3, NGEF, HOXC10, YBX1, KLK14, MMP14, SLC35A4, LHX3, SSU72L5, TLX1, MYH9, RP11-565P22.6,
MTX1LP, PKDREJ, TPD52L2, EIF1AXP1, HMCES, SLC7A8, AJUBA, ATF6, STIP1, YWHAZP2, FSCN1, MTCL2, YBX1P2, VOPP1, KLHL27, EIF3C, MYBL2, UBQLN4P1, PDIA3, AC090945.1, SSU72L2, ABHD17AP4, CDH3, PXN, NACC1,
RP11-343C2.11, ARPP19, ELF4, HOXD12, TKT, CCT6A, MYOF, KSR1, EIF3FP3, SAPCD2, SACK1H, RPS6KA4, RCC2, SLC7A5, INHA, AURKA, PCNPP1, EFNA2, KLK4, NUTM2G, SH2D2A, OXCT2, FAM201B, LAMA5, PTHLH,
CS, EIF5A, BNIP3P11, HNRNPA3P12, FOXM1, PSMD2, EPHX1, RP11-5P18.10, AC005336.4, CARM1, PSPHP1, GOT2, TSSK4, ACTR2, GRIN2D, ZNF768, KRT8P14, TRPC4AP, UCN2, EDC4, RP11-61N20.3, UNC13D, NECAB2, AC018641.7, SLC30A3,
RFWD3, AC002985.3, RPS2P5, RPN2, ZIC2, HOXC13, RP11-244F12.1, NCAPD2, CRYBB2, PFN1, PSPH, GAPDHP38, SLC1A5, EEF1A1P16, HSPA9, RAVER1, CHCHD2, STK26, LRRC3B, HSPE1P3, RAB35, POLR2A, CTD-2033A16.2, RP4-641G12.4, CHMP4B,
SENP3-EIF4A1, KRT8P13, VSTM5, ALDOA, GARS1, LAMP1, RALY, RP11-598P20.3, GTPBP1, TOP1MT, ATP5F1B, ZNF488, EIF3B, CH17-164J11.1, ISY1-RAB43, RP11-80H5.5, MARS2, KLK6, SPR, SEPTIN9, TVP23C-CDRT4, ADORA2B, SNRPFP1, HNRNPA3P10, NUDT4B
